Signature: Breast_Park06_11genes_ABC_transporters
Species: Homo sapiens
Database: GeneSigDB
Description: Table 2. Differentially expressed ABC transporters ordered by significance Table sorted by p-value. * p by random variance t-test. ^aGeometric mean of intensities in the RD group. ^bGeometric mean of intensities in the pCR group. ^cFold difference of geometric means RD
Tissue: Breast
Study organism: Human
Platform: affy_U133Plus2
Source paper: PMID 16752223, Table21

Genes (9):
ABCA1 ABCB6 ABCF2 ABCC13 TAP2 CFTR ABCC11 ABCC5 ABCA12
